Organism: Homo sapiens
Source: Harmonizome dataset TISSUES Text-mining Tissue Protein Expression Evidence Scores
Set type: tissue
Association: protein-tissue associations from automated text-mining of biomedical literature
Measurement: association by text-mining

Genes (1652):
INS CD4 ALB TNF TP53 CRP ALPP ALPL ALPG POMC SOD2 AKT1 IGF1 IL1B REN CD79A IL6 ACE TGFB1 DNAH8 FN1 CAT PTH CASP3 GCG
CD34 ESR1 F2 LEP IL2 DECR1 SST FOS TAC1 GPX1 ICAM1 GPX4 GPX5 GNRH1 F3 CALCA ERBB2 GOT2 JUN KNG1 NGF TF EGFR MGAM APOE
MMP9 ACHE HRAS BAX APOB PTGS2 NPPA KLK3 VWF PLAT CALM1 PLG CALM2 CALM3 GOT1 SERPINC1 CSF2 VEGFA FTH1 MPO NOS3 CSN1S1 SRC FTL MMP2
ACP3 GSTA1 FGF2 NPS GSTA2 GSTA4 F8 GSTA3 PRL TH LYZ BDNF NOTCH1 BCHE PPARG PCNA BGLAP CCND1 NPY PGR AR HLA-B CCL2 CDH1 MTOR
GAST CD44 SMUG1 CCK AFP TLR4 KRAS STAT3 TRH IFNA1 CXCL8 FOXP3 CRH EDN1 HSPA4 AVP HBA2 INSR IL10 HLA-A CDKN2A TG ANXA5 NR3C1 HLA-C
IL1A PLA2G1B IL4 ITGAM HBA1 NCAM1 VCAM1 GLB1 APOA1 G6PD CD40 ITGA2B TSPO GGT1 DNTT LPL LPA ADCY2 B2M TIMP1 CD19 ATP4A ATP12A NRAS SELP
GSR FGF1 GHRL MBP MB CD86 ENO2 SERPINE1 FASLG PARP1 CREB1 CYP2B6 BRCA1 PTEN BCL2L1 MMP1 CD40LG VIP BMP2 ABCB1 PPIG ELANE TLR2 CCR5 THY1
CHAT TTR SHBG HMOX1 TFRC CASP8 CD68 GAPDH JAK2 SPP1 SELE PKM TNNT2 GUSB PYGM IGFBP3 CDKN1A ACTG1 PYGL SYP PYGB GFAP HPR GJA1 MTHFR
NPR1 PPARA LTF GUCY2C CFTR ADA F5 HP CYP3A4 IL2RA CD5 ITGA2 F7 COG2 LDLR RHO CXCL12 MAPK8 PGF ACTB HIF1A MAPT CD38 NTS RAC1
CYP1A1 CD80 CP NFKBIA IL3 RAC3 PKLR TNFRSF1B CYP2E1 PRF1 PLAU DMD ACAN CTLA4 HK1 GRP SHH HTR1A ODC1 CASP9 CNR1 IRS1 MMP3 GHRH H3-3B
H3-3A PDYN CXCL10 FLT1 APP CYP2D6 CTSD CTSB SCARB1 PTPN11 CYP1A2 NT5E H3-7 PROS1 STAT1 LCK CYP2D7 EDNRA RNASEH2A OPRM1 RET TNFRSF1A VDR C5AR1 GAD2
CDK2 BIRC5 CCL3 BCR CHRNA4 PPBP TRPV1 CHGA ESR2 B3GAT1 BCL2 PPY PF4 HSP90AA1 SLC6A4 PRNP CD69 NF1 TNFSF10 EPO RUNX2 TNNI3 TPM1 GDNF CDK4
BRCA2 TYR ATM IGF2 COMT NES TNFRSF11B HDAC9 CD36 SMAD2 THBD MYOD1 PVALB DPP4 PFKM PIK3C2A TIMP2 MLH1 GAL PDGFB F9 CALB1 SEBOX THPO MAPK14
AKR1B1 BMP4 AHR MDM2 WT1 CST3 LAP3 SLC2A1 FLT3 IFNB1 DBH IL1RN MAPK3 DRD2 CDC42 KDR MYD88 HMGCR CCN2 CS RB1 SERPINF2 PROM1 MUC1 CARD17P
CAV1 HSPD1 SELL AGT MME NOS2 CR1 TLR9 ZHX2 MMP13 SCARB2 MAP2 FASN PTHLH TNC TXN SRY CYP2C19 VCL TERT TJP1 MET MAOA UGT1A1 HBE1
CYP2C9 PCLAF GZMB CTSS RYR1 IGFBP1 RETN SULT2A1 IGF1R FUT4 EGR1 MAOB HTR3A HSD3B1 SIRT1 SYK HLA-DRB1 CDH2 GSTM1 ADM NANOG MUC5B PTGDS ERVW-1 ITGAL
MNX1 LEPR MYLK TACR1 NGFR GCK ITGB3 GSTP1 SOX9 COL1A2 KRT7 CSF3 REL PTPRD DHFR TAT GLUL PTPN12 PRTN3 MSH2 CETP MYOG GRIN2B MLX ABCG2
MYC DNMT3B DLL1 CALB2 IDH2 SMAD3 CABIN1 ALK IL5 PYY RNASE3 TRAC MMD F2R CD33 GH1 GGT2P FGFR1 PTPN3 PTCH1 HMGB1 NR3C2 TGFB2 EIF2AK3 OCLN
FGFR2 HNF4A CA2 F12 IFNA2 ITGA4 FYN PER1 TYMS ABCA1 SREBF1 GRB2 PON1 PTGS1 CCR7 TOP1 ADRB2 HCRT TNFSF13B LCAT LOX MDH1 TLR3 RPS6KB1 CD59
PLN CCR2 PER2 SOX2 HAMP GLS2 DCN TPO PRKN AMH NTF3 MGP CD27 MDH2 ANK1 CDKN1B PTPA LCT CYB5A CBS UCP1 CDK1 SMAD4 MBTPS1 CD276
UGT1A9 DNM2 NPPB SOCS3 HBB BMP7 GRIA1 BCL2L11 ZNF135 BCL6 KRT20 C3 S100B TFPI CD7 G6PC1 HFE CCNB1 MMP14 CCL5 KITLG CORT MMP7 NFAT5 ADCYAP1
LGALS3 LCN2 UGT1A4 CXCR3 PDE5A GIP PIGA GSK3B IL18 H2AX FGF7 CXCL9 UGT1A5 TPH1 GHR AQP4 MMP8 EDA POR IAPP HPRT1 PENK CTSC LGALS1 UGT1A7
IL17A UGT1A8 TRIM37 THBS1 CXCL1 CAMP XIAP UCP2 UGT1A10 PRRC2A TAP1 TTN VEGFC PDPN MYH6 PXN APOA2 LGALS4 APOC3 MIF STAT6 TGFBR2 CASR CTSL ASRGL1
SERPINB1 IGHV3-30 CD83 CAST PTPRC MSTN MSH6 CXCR4 DNMT1 GSTM2 CD55 NELFCD IVL CMA1 GATA3 LYN HRH2 TLR7 GSTT1 APOLD1 GSTT4 PAX2 LIPE DDC ALOX5
RHD CCL13 RBFOX3 MLN PSEN1 CDK5 SERPINA6 HPGDS EZR FOXO1 MUC2 SERPINA1 GATA4 CTNNB1 MOG CTSG CSH2 GBA1 MEN1 CYP7A1 CD22 TBX21 AGTR1 IDO1 RELA
COX5A CALR LPO PDGFRA UGT1A3 CDH5 TGFB3 CNTF SPARC LMNA NOG GRIN2A KLKB1 LDHA IFNG IL7R TUBA1A H2AC18 H2AC19 H2AC20 FBXL20 CARTPT FGF23 COL1A1 TBX1
GRM5 GPI PTGIR CXCR2 ANPEP SAA1 ADAMTS13 CD63 F10 CSH1 GLS MAP4 ERBB3 GSN EPOR KRT19 HMGA2 AGER FOXM1 CTRL NKX2-1 KLF4 TSHR SLC35A2 PTGER4
RARS1 BACE1 KLRK1 CCL4 UGT1A6 ANGPT1 LTA SCD KCNJ11 HBG2 KRT8 GABBR1 COL18A1 FST ABO KRT5 IGFBP2 PDE4A HBEGF PAX6 GRM1 BECN1 HTT PNMT FGFR3
GNA11 ALAD MKI67 RAG2 NF2 NFE2L2 ABL1 TNFSF11 ATP11A MAG FLNA IRS2 CFH NR1H4 EIF4EBP1 LAMP1 NQO1 HDAC1 RUNX1 SLC2A2 CD1D CBL IDH1 CDX2 ABCC8
MRAP MCM8 ADORA1 PIK3CA AQP2 GNA15 CTSK KRT14 SERPINH1 SCN10A PPP1R12A PLEK GLI1 IVD MLANA FBLL1 DAG1 BTK DCX AAAS NAMPT KRT18 CYP2A6 ABCC3 PNP
TSKU NOD2 S100A9 DDIT3 CALD1 CD9 SP1 KCNMA1 BGN SMAD7 FLG HLA-E OXTR ACKR1 PLCG1 RPS6 CYP11B2 CA4 IRF1 GYPE CYP1B1 IRF6 TIMP3 MECP2 RHCE
TYMP APOH STAR HNF1A SLC1A2 LGALS7 VASP CYGB AIFM1 FGD1 CD58 MPL SRF HSPA8 PGK1 MTR P2RX7 ANXA2 AHSG FSHR RARA ADRB1 HLA-G CRHR1 ETV3
FBN1 FURIN CCR3 SCN2A PAH NR1I2 HRH1 LRP5 RAC2 HBD HSD11B2 CSF1R CAMK2G HDC SMPD1 ANGPT2 MPIG6B SERPINA7 SAG KCNQ1 RDH11 UCP3 IL13 PC KLF10
ATIC SYN1 WNT3A RAG1 FOLH1 NOX4 LALBA TYRO3 GC SERPINA4 TSC2 MECOM PNOC PSMC6 ERBB4 NPM1 VCAN ETS1 IBSP GAP43 HAND2 NPPC CD46 NEUROD1 CD6
PRKDC GAD1 H4C16 H4C13 AMELX COL2A1 EDN3 CCKAR DES H4C14 ABCC2 H4C3 H4C2 H4C1 H4C6 H4C5 H4C4 H4C12 H4C11 H4C9 H4C8 PTPN1 H4C15 NRG1 EPB41
ST8SIA2 JAK1 KMT2A DICER1 PGRMC1 MIR21 SDF4 EIF4E AOC3 FOXP2 CCKBR PDGFRB CSN3 CCND2 GNAS IL7 ANXA1 BSG ALDH2 FCGR1A HGF SLC8A1 NPHS1 PAX3 PLA2G4A
AMELY FMR1 MMP12 SCN8A SDC2 TES ACE2 PLA2G2A XBP1 MYB CYP21A2 VAV1 CLDN7 CD24 RASSF1 CD163 PTGES CADM1 ADAMTS2 AICDA VIM MC4R NTF4 JAG1 SLC4A1
CBLIF EIF2S1 ARSH OTC CLDN1 GDF5 LARS1 STK11 SLC18A2 DKK1 OAT FBL RYR2 SCGB1A1 GJB6 DCT CCR1 MYF5 EDNRB PPT1 PIDD1 ITGB2 GAA MITF ACR
SP7 MX1 ASPSCR1 FABP3 NOTCH4 ADRA1D ESAM CCL20 PMEL CASQ2 NME2 SELPLG CD209 TDO2 MSN SMARCA2 SMN2 EZH2 AMD1 CRYAB EEF2 CSN2 AGRP CDK6 PI3
SDC1 HAND1 FUS CA1 SORD GJB2 FADD F2RL1 ADSL PAX5 ACO2 HSD17B6 STX1A GYPC SPTA1 IL15 TRAF6 MMUT FBP1 ERAS FRY CASQ1 DPYD SMARCA4 AQP1
FGF4 CCL17 ELN PRDX5 AIRE PAPPA CREBBP CHEK1 FABP4 FGF8 COMP RELN FHIT NSF TCF3 RAD51 MRC1 MAPK9 PNLIP P2RY2 EPX SLCO1B1 EPHX1 GNAQ PTER
TRPC6 KAT5 CYBA MIB1 MCAM PMP22 CYP2C8 SLC5A5 AGO2 SERPINB6 HSD11B1 EWSR1 ADAM17 PKD1 TLR5 JAK3 ITGA5 FAAH MYCN LATS1 TRPA1 TGFBR1 FOSB LAX1 IRF3
NR0B1 GATA2 IGF2R AIF1 ATP2A2 S100A8 PLA2G7 ERCC1 HSF1 APAF1 DIABLO SLC1A3 FUT2 ELP1 NFATC1 MARCHF7 TKT ALLC GSS HPX CXCR1 ARSA GHSR ERCC2 AREG
ANG ILK BMI1 NRP1 HEXA IHH CLEC2B XRCC1 ENO1 CCND3 CRYZ SLC6A2 IGFBP5 CLEC10A HSP90B1 MYEF2 TPI1 ICAM3 UCN MAPK1 CPB1 GCH1 NFIX SUCLG2 OLR1
CX3CR1 ADRB3 PLIN1 ID1 CFD SP6 CPB2 ITGB1 NFIC SPTB PCSK9 LYVE1 DNMT3A TNS1 SERPIND1 SLC6A7 PER3 LDHB FSCN1 SLC17A5 PTS HPSE CA9 ATF4 FBXO32
HLA-DMA TGM1 DLK1 PSENEN XDH CLU ISL1 CDKN1C CFP LIG3 ZKSCAN7 PRLR SFTPD GADD45A IL6R BIRC3 TLR1 IL11 NCOA1 LRP2 TGM2 CAV3 P4HB KIT CCL21
FBXO17 RBP4 LY96 CACNA1S XRCC6 RNASE1 RALA ABCB4 DPT APRT KLK1 NOS1 SCN5A WNT5A ATF3 SELENOS SFTPB CKM TAGLN CTSA CHRFAM7A MICA COL6A1 LDHC SARS1
NOTCH3 KL HDAC2 MMP10 LRSAM1 RDX AKT2 SLC6A1 CCR6 GP6 LBR EPCAM TFAM RIGI SREBF2 SCN3A SMN1 AMBP CA3 NR5A1 EPHX2 GLP1R FCGR2A MGAT4C HAS1
PHB2 NR1I3 YY1 OGDH CD81 SOST DSPP HSPA1A LAMB2 CLEC3A ABCC1 KLRD1 AMY2A TACR2 STAT4 TRPC3 ACLY ADK TBP SPG7 FLNC RBPJ SGK1 HSD17B1P1 SLC25A16
MTTP RPIA MUSK NOX1 GJB1 TBXAS1 CXCL2 CYCS RICTOR CREM CANX GCLC PTN NLRP3 FTO KLRC1 SERPING1 QDPR SEMA3A TBXA2R FGF10 FECH OGG1 TEF SMO
MYH11 BPI GRM2 GRN PPARD TPMT PPIA HLA-DQA1 MGMT S100A4 MAF OGT DNASE1 MSX1 JUND UTS2 C4A APC XPA DSG1 BMP6 MPZ CSF1 SLC18A3 LEF1
GPX3 ATP7A CYP19A1 EPGN TSLP MGAT5 PAX7 DSG3 PLK1 IKBKB WNT1 SFTPC THRB CCL11 PAX8 RUNX3 CHRM3 NEFH AVPR2 COLQ UBE2K MAEA ASCL1 BMPR2 SCN4A
ADORA2A WDFY2 C1S ABCB11 DRD4 FDX1 CD52 CSK CYP27B1 DSP MSX2 GPANK1 IARS1 CNOT2 CCL22 PPARGC1A LUM AANAT GLA ZP3 KCNJ2 B3GAT2 EEF1A1 DCXR INHA
MARCKS PDLIM7 TRPV4 RPE65 CLOCK KEAP1 MC1R CDA KCNA5 CD47 ELAVL1 CEL FOSL1 PAK1 ATG5 PLTP FADS2 TRPC7 STAT5A ADO RBP3 RNASE2 SOCS2 CXCL13 PNMA2
SLPI AQP3 MDK TRPC1 MMP11 FPR1 CCNA2 MEFV LORICRIN CD48 HMBS PNPLA2 STIM1 USF1 THRA BCS1L CAPN2 MEF2C CTTN ABAT PRSS21 PLP1 LDB3 PRKAR1A NME1-NME2
ITGAE APEH STX2 NDUFB11 GPC3 SULT1A1 CDSN SLC17A7 CRK DAO MS4A2 ABCC4 ID2 CCL19 JUP CD1C STAT5B CISH HLA-DQB3 HNMT TICAM2 NMU CD2 ADIPOR1 TIA1
SRSF1 SLC17A6 KCNA1 CTCF GYPA FKBP1A NID1 HOXA9 INA PTAFR SLC5A7 LIPC ITPR1 RASA1 TP63 ZEB1 OSM NOTCH2NLA CASP7 LHCGR RPS19 LBP GOLPH3 HLA-DRB4 RAP2B
NTN1 NOTCH2 CD247 CXCL5 SSTR2 PFN1 UNG MUC4 KLRB1 CFB IFI30 GNRHR ARF3 RXRA FOXA2 XPC ASS1 TGFBI HNF1B TYK2 SAR1A SUMF2 RAB1B FGF21 SLC10A1
NUCLEOLIN ABCG1 L1CAM SKP2 NLE1 CDIPT NAAA STS EPHA4 HNRNPC PMS2 APCS HTR2C MBL2 IFNL3 AOX1 SERPINA5 NFIA MFGE8 OTX2 DAXX NDUFS4 TARDBP KAT2B CEBPD
TNFRSF18 NDUFAB1 MARS1 ATXN3 CYLD NFIB IKBKG GPER1 ARRB1 PFN2 GLO1 CSNK2B ADAM10 SIRPA GP1BA GFER COL7A1 EFS UBE2H ADAMTS4 HSF4 GDF15 DRD3 IRF4 HK2
CXCR5 SFRP1 OLIG2 UMOD CALCR DUOX2 M6PR S1PR1 SPHK1 CLDN5 PRSS1 RELB SOD3 PSMA7 SDHB NPC1 DCK LIG4 UROD NDUFA5 ARG1 RTN4 AXIN1 SOX10 UGT2B7
DUOX1 CEBPB FADS1 TRAF3 ALPI CHKA CD79B ATR GZMA TXNRD2 CDC25C FER MIXL1 BBS2 CAMK2B ATF6 GRIA2 ACTA1 CPA6 PSEN2 BIRC2 ARHGEF1 RTN4R TCHH AQP5
AXL LRRK2 MAP1B CIITA IRF7 PREP AURKB PTMS ALAS1 TRPM8 SYT1 PLA2G10 VCP POLI SI P2RX3 CXCL11 GRIA4 GLI3 FKBP4 FDPS PRSS3 HAS2 MUC6 KLRA1P
ATP2C1 LAMA2 FCGR2B GATA6 CDAN1 HLA-DRB5 ADRA1A RAF1 CYP11B1 SOS1 COL17A1 UTRN SLC11A2 ZP2 A1BG PKN1 SNAP23 PLIN2 POU5F1 NEFM TWIST1 CASP2 CTH DHDH SH2D1A
POU2F3 HNRNPDL TGM4 UBE2S MAGEA3 GLI2 SHMT1 APOA5 GALC MAP2K1 NCR1 CLDN4 SLC10A2 GAS6 NDUFS7 HPGD ADIPOR2 PHB1 CARS1 DYSF DYRK1A OXT ENPEP FBN2 KCNA2
MCM7 IL1R1 ACKR5 WAPL ITGA6 OPRL1 PEPD MYOCD P2RX2 ITPR3 TAL1 ERN1 P2RX1 APPL1 TSHB YBX1 CKB LAD1 CDC25A PGM1 SDHD RBP1 FCER2 BTC CX3CL1
OR4F29 BAG1

Set: whole body
The main part of an animal body especially as distinguished from limbs and head. (BRENDA Tissue and Enzyme Source Ontology, BTO_0001489)
